# dopamine neurotransmitter receptor activity, coupled via Gs

Organism: Drosophila melanogaster
Source: Gene Ontology annotations
Aspect: molecular function
Evidence codes: IDA direct assay; IMP mutant phenotype; ISS sequence or structural similarity

Combining with the neurotransmitter dopamine and activating adenylate cyclase via coupling to Gs to initiate a change in cell activity.

Genes annotated directly (3):
- DopEcR (Dopamine/Ecdysteroid receptor): enables, IDA PMID:15987944
- Dop1R2 (Dopamine 1-like receptor 2): enables, IDA PMID:8656286; IDA PMID:8663989; ISS PMID:8663989
- Dop1R1 (Dopamine 1-like receptor 1): enables, IMP PMID:7720859; IDA PMID:7953290

Identifier: GO:0001588
Parent terms: is a dopamine neurotransmitter receptor activity
